Organism: Gallus gallus
Source: Gene Ontology annotations
Aspect: biological process
Evidence codes: IMP mutant phenotype; TAS traceable author statement

Genes annotated directly (2):
- CTNNB1 (catenin beta 1): involved in, IMP PMID:11290326
- WNT2B (Wnt family member 2B): involved in, TAS PMID:16575901

GO term: positive regulation of fibroblast growth factor production
Any process that increases the rate, frequency or extent of the appearance of a fibroblast growth factor due to biosynthesis or secretion following a cellular stimulus, resulting in an increase in its intracellular or extracellular levels.
Identifier: GO:0090271
Parent terms: is a positive regulation of cytokine production; is a regulation of fibroblast growth factor production
Regulates: positively regulates fibroblast growth factor production
